Natriuretic peptide receptor (NPR3)
Therapeutic Target Database, clinical trial target

Gene: NPR3
Synonyms: NPR3
Class: Phosphorus-oxygen lyase
Function: Receptor for the atrial natriuretic peptide NPPA/ANP and the brain natriuretic peptide NPPB/BNP which are potent vasoactive hormones playing a key role in cardiovascular homeostasis. Has guanylate cyclase activity upon binding of the ligand.

Drugs by highest clinical status
Phase 1: ANX-042 (modulator)
Investigative: AP811 (antagonist); M372049 (antagonist)
